Gene list: HEC265
Species: Homo sapiens
Database: Harmonizome dataset CCLE Cell Line Gene Expression Profiles
Description: cell line derived from endometrium (Cancer Cell Line Encyclopedia)
Set type: cell line
Association: gene-cell line associations by differential expression of gene across cell lines
Measurement: gene expression by microarray

High expression (172):
LOC100129620, EDN2, TRAV9-2, LOC100507654, LINC00475, LOC286059, ZNF540, TMCO5A, TAAR2, NMBR, SLITRK2, VWA3B, KIRREL3-AS3, NXPE4, SMYD1, TSHB, TRAV21, ZNF571, BSPRY, PCDHB1, LGALS8-AS1, ZSWIM7, ZNF230, C20orf141, VARS2,
TAS2R38, S100G, LINC00310, CASQ1, LINC02880, CA8, FLJ39080, CDC20B, LOC339568, LOC441025, SLC22A24, TRIM50, SLC8B1, OIT3, LOC100128993, HTR3B, PIGL, KRTAP2-4, CHST14, POMK, OR1Q1, FAM187B, PXT1, ZNF283, VSTM1,
IGF2BP2-AS1, CFAP58, ADAMTSL5, LINC03122, LOC100505515, GRIN2B, LOC100506107, ANKRD18A, DGCR8, CENATAC, LOC285889, BPESC1, MAS1L, TNFRSF10A, CRYBB3, SGPP2, PROP1, INE1, MAPK9, LOC100507530, LINC00304, RNMT, ADPRS, LINC01553, PCA3,
LINC00615, MALT1, B3GNT4, ZNF570, HHLA1, ACOT9, TMEM14A, PPP2R2C, MYH6, AGTR2, ATG12, CCNC, CRYBB2P1, GHSR, CCDC134, SLC5A4, HOXB1, ADRA1A, MIMS1, AVPR1A, MYL7, HDHD5-AS1, MATN1, SPATA19, MS4A5,
SLC41A2, PCAT4, ADORA2A-AS1, INSIG2, LINC00458, PHKG2, EDN1, TREML4, TTC19, ALOXE3, CRX, TMED7, IQCF1, LOC100506271, IQCF5, LOC100287015, ZNF45, RFPL1, CD1E, IFNB1, HDAC10, PAX4, LCE3D, CLEC5A, GDPD2,
KLHL36, POMGNT2, KCNRG, POU5F1P4, RASGEF1C, GHRHR, CFHR5, DENND2A, SERPINB12, FAM162A, RS1, FRRS1L, PSORS1C3, ULBP3, KCNN4, NOCT, MUCL3, PPP1R14C, AADACL2, CXCR6, TXNRD1, TNFRSF10B, NLRX1, SHISA9, CCL1,
PLAUR, PPBPP2, ABCA7, CYP8B1, HRH4, CCNP, ADRA2B, C8A, NCLN, ERICH4, BID, MOBP, BNIP3, LOC100499194, C17orf78, ALOX15B, TLCD3A, LOC100506446, VENTX, POU5F1P3, OR2K2, SPAG11B

Low expression (125):
- CTBS (chitobiase)
- THADA (THADA armadillo repeat containing)
- RFX5 (regulatory factor X5)
- TPP1 (tripeptidyl peptidase 1)
- KDM3A (lysine demethylase 3A)
- SHLD1 (shieldin complex subunit 1)
- MSANTD4 (Myb/SANT DNA binding domain containing 4 with coiled-coils)
- CAMLG (calcium modulating ligand)
- SPATC1L (spermatogenesis and centriole associated 1 like)
- ZFYVE1 (zinc finger FYVE-type containing 1)
- MAP3K11 (mitogen-activated protein kinase kinase kinase 11)
- SHPRH (SNF2 histone linker PHD RING helicase)
- PRB1 (proline rich protein BstNI subfamily 1)
- ORM1 (orosomucoid 1)
- ATP11B (ATPase phospholipid transporting 11B (putative))
- C3orf80 (chromosome 3 open reading frame 80)
- TOGARAM1 (TOG array regulator of axonemal microtubules 1)
- ZXDB (zinc finger X-linked duplicated B)
- POT1 (protection of telomeres 1)
- CHCHD5 (coiled-coil-helix-coiled-coil-helix domain containing 5)
- ADD3 (adducin 3)
- CCDC91 (coiled-coil domain containing 91)
- TMCO1 (transmembrane and coiled-coil domains 1)
- RAB29 (RAB29, member RAS oncogene family)
- BRD7 (bromodomain containing 7)
- SENP7 (SUMO specific peptidase 7)
- MTHFR (methylenetetrahydrofolate reductase)
- SLC25A46 (solute carrier family 25 member 46)
- OR2B6 (olfactory receptor family 2 subfamily B member 6)
- SUMO3 (small ubiquitin like modifier 3)
- ARHGEF10L (Rho guanine nucleotide exchange factor 10 like)
- SMCO4 (single-pass membrane protein with coiled-coil domains 4)
- H2BC9 (H2B clustered histone 9)
- NFU1 (NFU1 iron-sulfur cluster scaffold)
- MSH3 (mutS homolog 3)
- ALB (albumin)
- ATOSA (atos homolog A)
- RNASE11 (ribonuclease A family member 11 (inactive))
- PKIG (cAMP-dependent protein kinase inhibitor gamma)
- DDIT3 (DNA damage inducible transcript 3)
- PDE1A (phosphodiesterase 1A)
- HLA-A (major histocompatibility complex, class I, A)
- SLITRK4 (SLIT and NTRK like family member 4)
- APOBEC3F (apolipoprotein B mRNA editing enzyme catalytic subunit 3F)
- ATP5MC2 (ATP synthase membrane subunit c locus 2)
- WDR38 (WD repeat domain 38)
- MBD6 (methyl-CpG binding domain protein 6)
- ATF7IP (activating transcription factor 7 interacting protein)
- RHBDD1 (rhomboid domain containing 1)
- TYW2 (tRNA wybutosine-synthesizing protein 2)
- UBE2L6 (ubiquitin conjugating enzyme E2 L6)
- PI4KB (phosphatidylinositol 4-kinase beta)
- NNT (nicotinamide nucleotide transhydrogenase)
- MCUB (mitochondrial calcium uniporter dominant negative subunit beta)
- CROT (carnitine O-octanoyltransferase)
- LYPLAL1 (lysophospholipase like 1)
- BUD31 (BUD31 spliceosome associated protein)
- IFT70B (intraflagellar transport 70B)
- NUP214 (nucleoporin 214)
- GALNS (galactosamine (N-acetyl)-6-sulfatase)
- DENND5B (DENN domain containing 5B)
- ZNF827 (zinc finger protein 827)
- CBX4 (chromobox 4)
- TUT1 (terminal uridylyl transferase 1, U6 snRNA-specific)
- KLHL24 (kelch like family member 24)
- TXLNB (taxilin beta)
- SSBP3 (single stranded DNA binding protein 3)
- H2BC5 (H2B clustered histone 5)
- OR2W1 (olfactory receptor family 2 subfamily W member 1)
- BTN2A1 (butyrophilin subfamily 2 member A1)
- ECSIT (ECSIT signaling integrator)
- ADGRE3 (adhesion G protein-coupled receptor E3)
- IFNA10 (interferon alpha 10)
- TMEM35B (transmembrane protein 35B)
- PRKACB (protein kinase cAMP-activated catalytic subunit beta)
- ZNF846 (zinc finger protein 846)
- GDAP1 (ganglioside induced differentiation associated protein 1)
- BDH2 (3-hydroxybutyrate dehydrogenase 2)
- SP1 (Sp1 transcription factor)
- SEC31A (SEC31 homolog A, COPII component)
- TSPAN7 (tetraspanin 7)
- TP53TG1 (TP53 target 1)
- GNPDA2 (glucosamine-6-phosphate deaminase 2)
- TMEM150A (transmembrane protein 150A)
- TUBA1A (tubulin alpha 1a)
- NCAM2 (neural cell adhesion molecule 2)
- DRC7 (dynein regulatory complex subunit 7)
- DOK1 (docking protein 1)
- SLC25A43 (solute carrier family 25 member 43)
- MCRIP1 (MAPK regulated corepressor interacting protein 1)
- PCDHA9 (protocadherin alpha 9)
- JAK1 (Janus kinase 1)
- ZNF628 (zinc finger protein 628)
- H2BC8 (H2B clustered histone 8)
- KAT6B (lysine acetyltransferase 6B)
- ACOT8 (acyl-CoA thioesterase 8)
- PDS5B (PDS5 cohesin associated factor B)
- POU2AF3 (POU class 2 homeobox associating factor 3)
- EPM2AIP1 (EPM2A interacting protein 1)
- HSD17B11 (hydroxysteroid 17-beta dehydrogenase 11)
- RGS2 (regulator of G protein signaling 2)
- MLH1 (mutL homolog 1)
- FAM185A (family with sequence similarity 185 member A)
- ADA (adenosine deaminase)
- NMI (N-myc and STAT interactor)
- ECI2 (enoyl-CoA delta isomerase 2)
- CKAP5 (cytoskeleton associated protein 5)
- UPRT (uracil phosphoribosyltransferase homolog)
- SWAP70 (switching B cell complex subunit SWAP70)
- EXO5 (exonuclease 5)
- RND2 (Rho family GTPase 2)
- SH3BGRL (SH3 domain binding glutamate rich protein like)
- MICB (MHC class I polypeptide-related sequence B)
- FOXS1 (forkhead box S1)
- RNF20 (ring finger protein 20)
- USP11 (ubiquitin specific peptidase 11)
- ETFRF1 (electron transfer flavoprotein regulatory factor 1)
- TMEM64 (transmembrane protein 64)
- CHRM2 (cholinergic receptor muscarinic 2)
- LDAH (lipid droplet associated hydrolase)
- MAST3 (microtubule associated serine/threonine kinase 3)
- SLC36A4 (solute carrier family 36 member 4)
- BICRA (BRD4 interacting chromatin remodeling complex associated protein)
- C17orf100 (chromosome 17 open reading frame 100)
- FLOT1 (flotillin 1)
